CACO-2
Homo sapiens, Harmonizome dataset Klijn et al., Nat. Biotechnol., 2015 Cell Line Gene Expression Profiles

A immortal human colon-derived cell line cell that has the characteristics: Human colon carcinoma. Backup of ECA86010202. (Cell Line Ontology, CLO_0050627)

Set type: cell line
Association: gene-cell line associations by differential expression of gene across cell lines
Measurement: gene expression by RNA-seq

High expression (758):
NAALAD2, MRPL10, SLC7A7, TMEM97, PTCD1, UBE2V1, GNRH2, TFAM, KAT14, SLC7A6OS, SNHG17, AMN, GLB1, PEDS1-UBE2V1, C2orf72, YTHDF1, SLC46A1, VTN, NKPD1, GLUD1, SARM1, CATSPERZ, SLC7A6, SCRN2, EIF4EBP2,
TM9SF4, APOE, UBE2D1, SLC2A3, CDHR5, CDK5RAP1, NOL4L, TSPAN6, POLDIP2, EMC8, DNA2, AHCY, ACVR1B, SLC37A4, CENATAC, TMEM185B, NLK, SPHK2, RRBP1, HPDL, PRMT7, CIDEC, SOAT2, PREP, GLYCTK,
PLAGL2, NOX1, PLLP, PHB1, TNFAIP1, BCL2L1, TAF4, CKB, PNPT1, APOM, SCARNA9, WDR59, DHRS11, SLC23A3, ARID3A, CHKA, IPMK, LRRC1, DZANK1, HDHD3, TYRO3, SLC43A2, SH3BGRL2, CCDC51, LOC100506325,
AGMAT, CLCN5, SLC2A8, SPATA2, ALG8, SLC35B1, VPS26A, H4C5, FAM151A, VMA12, SIAE, PNPO, IGF2BP1, SLC2A1, STT3A, SERPINF2, SEMA4G, NORAD, SNF8, GTPBP4, FAM131B, IFNGR1, CPNE1, SAR1A, COL2A1,
FZD5, DNASE1, MRPL11, DNMT3B, CTNNBL1, SIRAL2, TMEM117, ERGIC3, MORN3, ARL15, PPM1H, PARD6B, RCE1, FBLN1, DDX21, DGAT2, TRAPPC2L, GLDC, SLC39A5, PLEKHG6, TOP6BL, TMEM160, LYRM9, ARID5B, PRSS8,
UBE4A, MRPL44, AQP11, FDX1, SLC38A9, CISD1, DDX27, NUDT4, LOC100294033, PTCD3, LPCAT3, NRBF2, ACHE, HIC2, AP1S3, FOXRED2, UBE2C, VWCE, KLHL35, DPM1, CTSV, PPP2R1B, UPB1, SNHG11, MIR1825,
RAC3, STX3, CDK1, UQCC3, USP27X, HSDL2, GLTPD2, NSMCE4A, CWC15, SLC35D2, RNF149, MTPAP, POFUT1, ALDH18A1, MAPRE1, TMEM126B, C3orf52, MRPL27, FBXO2, LCT, NFRKB, IFT20, ADAMTSL5, SNORD15B, LMTK1,
ADCY10, TIMM8B, PIGU, DDX19B, RBM17, CEP76, CHMP4B, APLP2, RPRD1B, MRPS16, SUSD1, RNF32-DT, ARCN1, SUCLG1, EPB41L1, SUPV3L1, CCNYL1, SNORD51, MIR4723, PSPC1, SPATA25, NEU1, DERA, MRPS26, TRPC4AP,
KPNB1, PKP2, NR4A2, NFS1, RPP38, ACTA1, ZFP36L2, CCAR1, ANKRD40, NECTIN2, KDELR1, EXOSC7, IWS1, PHYH, PRR5, EFNA2, AAR2, ZPR1, CHDH, TIMM23, COMMD7, ALDH7A1, MUC3A, ATIC, CRYBG2,
VIL1, LARP4B, DLAT, UQCRC1, RPUSD4, NDUFC2, ITPKC, PARG, PLB1, IL17RE, SPATA20, REEP6, HIGD1A, PET117, NDUFC2-KCTD14, ME1, EIF2S2, DNAPTP3, MPZL1, STARD10, AAMDC, SIRAL1, DHX35, EME1, GID8,
GREB1L, DLX4, PIK3C2A, CSTF2T, POLR2C, RAE1, HNF1A, CNNM3, CLNS1A, PCIF1, DCUN1D5, MIR4775, CST3, KIN, HMGN3, TPK1, ZNF664-FAM101A, RPN2, SIK3, SLC25A3, ZNF239, SLC23A1, ECD, ARL5B, XYLB,
DUSP16, SLC39A14, CYP2S1, TENT4B, CD14, MRPL21, SSB, PBLD, RNF121, CYP1A1, RNF114, MRPS9, NENF, ZMYND8, S100A10, HELLS, APOC1, BIN1, ECHS1, TOMM40, THYN1, CEBPA, SNORA10, SC5D, CFAP68,
WTIP, RHPN2, HSPA12B, HSD17B14, DDX50, CGN, SDHD, ATP5F1C, PAFAH1B2, ABCA17P, ANO6, ACAA2, HMBS, MYRF, ACAT1, FCGRT, LCA5, BORCS7-ASMT, GUCY2C, RBM12, SYCP2, MPZL3, CYFIP1, NODAL, KALRN,
LMTK3, DOK4, COX4I1, KPNA3, GMEB2, TMEM177, GRIN2C, SNORA8, CABLES2, ABHD14A-ACY1, RESF1, ATP5MG, TAF3, SPON1, GCGR, ABCC6, SGPL1, IST1, AS3MT, YWHAB, LRFN1, MED9, ACY1, MT-TC, SERPINH1,
HES1, NUFIP1, XKR9, ABHD16A, FABP3, NEURL2, SUV39H2, SMARCD1, EXOSC6, ZFAS1, BUD13, MRGBP, SP6, CAMSAP3, MCUR1, DTX4, SMYD5, B4GALT4, FYRD1, MT-TY, TFCP2, PPARGC1B, TTI1, HSPD1, PSAP,
TMEM120A, CDC123, ZNF444, CAMK2G, SNX5, FLVCR1, PICALM, MEST, DDX10, PUDP, CDC14B, APEH, MAPKAPK5, MGAT4A, MRPL43, FKBP11, TM9SF3, LGALS3, FAM86C1P, TMPRSS6, NDUFA9, PPP6R3, DYNLRB1, LOC100506083, RN7SK,
MARVELD3, MIR4641, ADORA2A-AS1, TET1, KLB, SCAND1, LIPT2, H1-4, SLC1A1, FZD4, ACAA1, MOCS3, FSAF1, NIP7, ATP5MF-PTCD1, RSAD1, CSTF1, TMEM45B, SLC49A4, RPS21, CSE1L, CERS5, SYS1, NOSTRIN, NPC1L1,
HSPE1, SMAD5, MAIP1, GRIP2, TAF1D, DDX52, SCARNA17, DPAGT1, MORC2-AS1, WDFY1, FGFR3, LRPPRC, KMT5B, EML4, PPIG, MAP7D2, DUS2, SLC39A10, CA13, GALM, ODR4, IDE, NOLC1, YARS2, RHOBTB2,
CALCOCO2, NUDT13, PPA1, STAU1, TCAF1, RPL13, HMGN3-AS1, TBKBP1, XPNPEP1, NUTF2, CYB5B, DMKN, APOBEC2, PDZK1, GDI2, NME6, FAM217B, FAM32A, MRS2, DNAH12, EPB41L5, CFDP1, RUFY2, TPCN2, PRCP,
RAB37, MUC3B, RBM39, ZSWIM1, OTULINL, TULP4, LAMTOR1, PCBD1, ZNF552, MRPL48, NUDT4B, EI24, NEK3, SRSF6, RPS3, MANBAL, H2AX, FCER1G, ZFPM1, PIGT, YME1L1, SUGCT, ZNF774, PRDX6, LRRC59,
CHID1, ATE1, CCNJ, BMS1, ROMO1, CALM3, ZW10, PHETA2, FN3K, MAGI1, CTSC, ADNP, TBC1D12, SNORD89, MTG1, FAM222B, LINC00526, H4C16, MSANTD2, ZNRF1, LARGE2, NCOA6, TMT1B, TMEM41B, ZNF511,
RBKS, HSPE1-MOB4, TWNK, GET4, FA2H, PEX3, CMTM4, AMACR, RAB11FIP4, TUBGCP5, PLEKHG4, SMAD5-AS1, TMEM151A, BCAT2, TBC1D4, IGHMBP2, TMEM41A, CHEK1, TRMT11, PSMD7, EBPL, KLHDC4, PARD3B, MIDN, SNORD12B,
SLC26A2, FOXD2, GSS, TGIF2-RAB5IF, RNF26, RALY, HIBCH, IL17RB, NAB1, MCCC2, SLC25A16, CCNJL, SNORA3B, TOMM34, LTK, ABHD16B, NDUFS3, LOC440028, SLC29A4, OCLN, GSTP1, KIAA1217, SMC1B, VILL, TAGLN,
EED, ATP7B, CBX1, FOXP4, APOBEC3B, NDUFV1, GAB1, GYG2, ZNF823, NAE1, ESRP2, ARFGAP1, NR6A1, CD99P1, C1QTNF3-AMACR, PEPD, AASS, HPX, RAD9A, E2F8, REXO2, SNORD34, MORC4, RAB5IF, RASL11B,
DBNDD1, RPS24, ZNF22-AS1, LSR, POGLUT3, IL32, LRCH1, SMYD2, XYLT2, PEX5, MMD, STAP2, NR1H3, KITLG, MRPL16, CCNB1IP1, FARSB, ABCC2, TRAP1, PRODH, GAREM2, TMEM141, SNORD1A, MERTK, GNAL,
LRRC37A6P, TMEM86B, SIK2, PAQR8, GLS2, PDHX, TENT5A, RASL11A, SUSD2, PGAP2, MGST2, SLC25A15, MTG2, CDC34, CDH1, SERINC5, SEC61A2, SIRT3, MCU, MASTL, FAM117A, MST1, RDH13, AKAP1, SEMA6A,
SNORA71C, PRPF19, ZNF485, DDX47, PLTP, APRT, PPP1R36, ABCG2, ZNF652, F11R, ARHGAP12, LBX2-AS1, MYBL2, ZNF581, PDIA5, HM13, LGALSL, SLC2A9, GLG1, CD81, CASK, MICAL2, RYR1, EIF6, SYNE4,
ACSF2, PPDPF, CLCN2, CNOT11, APOBEC3A, TMEM123, PRR5-ARHGAP8, HDHD5, THAP12, ACAD8, SELENOP, SMPD4, RNF32, LOC100506071, ELMO3, MYORG, SLC8A2, SKP2, CFAP69, LOC100129550, VSIR, BRD7, CRY2, LOC100507507, HGD,
BPHL, SNORD49B, TMEM179B, SLC11A2, ABCC4, MYL9, MIPEP, CCDC152, NKAPD1, PHETA1, ZNF783, SNORD65, KRAS, NHEJ1, DEF8, TLN2, SNAI1, MDK, ALDH5A1, DDC, DNAJC22, DPH6, SNORD68, EPCAM, FUT2,
SLC68A1, ADO, SLC19A1, NUDT5, SUCLG2, DNPEP, PRMT1, NSA2, GSTO1, EGR1, ITPKA, DGAT1, PGAP6, SCARNA2, NIPAL1, VPS51, TMEM74B, TRAPPC4, IGFBP6, CHCHD10, CEACAM1, FLVCR2, CTU2, AURKA, MFGE8,
TTC13, DNAJC15, FGFR4, CXADR, SFT2D3, PMEL, FUT4, SNORD14D

Low expression (813):
LOC100507564, USP6, SNORD118, KIF27, SPACA9, EFCAB7, PEF1, TMEM161B-DT, VPS45, CELF6, DYRK3, EOLA1, TMEM107, LOC100132352, OSCP1, PTAR1, GFOD1, AP4B1-AS1, GMEB1, ZNF407, TCEANC2, ALMS1P1, CEP78, SMC5, LINC00115,
AP4B1, UBQLN1, FAM161B, ANKRD13C-DT, ZFAND5, LOC100287944, BBX, DR1, IPO13, ZNF658, MARF1, SMAP2, MIR3911, RXYLT1, SS18, UQCRBP1, DRC9, NAA38, F8, NIN, MARCHF3, FAS, ELK4, RNF135, LRRC8C,
CARNMT1, SLC25A12, ELMOD3, TMEM220, JAK2, WDR7, AEBP1, FAM120A, ABHD17B, KATNAL2, C9orf85, TAF2, BFSP2, MED31, SRGAP2B, CEP97, MIR761, S100PBP, DNAJB4, RABEP1, NFYC-AS1, CD47, PABIR1, TMEM91, LOC100506713,
POU5F1, PDE6D, FHOD3, RPRD1A, UHMK1, LOC100507546, MTF1, SNX29, IZUMO4, VAMP2, CPLANE2, ZZZ3, DNASE2, USP33, SRGAP2, SHC4, LOC440600, RRM2B, AMPD1, ZNF713, C9orf40, TECPR2, ZMYM4, WDR47, ERCC4,
PPP1R7, LOC100129033, THAP2, TRIP12, ZRANB2-AS1, LINC00987, STXBP1, DUBR, SCLT1, PI4KB, LYG2, LRP8, TSSK3, FPGT-TNNI3K, RCBTB2, CAMTA2, MAN1A2, ST7L, MIER1, CFAP53, NCDN, GKAP1, GABPB2, POLH, APBA1,
UCN, EPG5, CCP110, FICD, LSM10, XRN1, LPIN1, ARL6, LOC100131347, MTDH, CYLD, NEK10, RPAP2, VAMP4, SNIP1, LOC389765, TRIM62, UBR7, ZNF674, IARS1, TTLL13, IKBKB, NMRK1, TUT7, FGF7P3,
DNM3, APOL3, APPBP2, BCAS2, FBXL13, INSRR, TNFSF12-TNFSF13, TAF12, ITGAX, DNAI4, IFT74, ATR, TRMT13, ZMYM6, RNASEK-C17orf49, ENTPD3, AHI1, GDPGP1, ALMS1, TXLNA, INKA1, MEAF6, CATSPER1, SP140, PIP5KL1,
AP2M1, RMI1, LOC100506551, RNF167, ZSCAN20, RNPC3, WDFY2, RNASEK, MED18, LOC645405, KRABD3, TM2D1, RMC1, ZRANB2, CPEB2, MON2, RUMY1, SMG1P2, DNAAF9, ZNF484, AGO3, SNORD103B, RIC8B, PNRC2, YTHDF2,
MYBL1, TRIM46, ERCC6L2-AS1, LOC642236, TRAPPC3, ABLIM2, DEMA1, CFAP210, CFP, ZZEF1, TEX9, RPF1, TBR1, LINC-PINT, HIVEP3, RBPJ, RPS10P7, CEP19, FRYL, SMIM12, LOC554249, ANKFY1, NME3, OMA1, PTENP1,
EFCAB5, ENOX2, LOC100129104, GUK1, CAAP1, ALOX12, CFAP96, PHF2, HMG20B, LINC00997, ERI3, GPATCH11, ZNF548, KLHL28, NSUN3, MOK, PHF6, HMBOX1, ZFX, MAP3K3, MCUB, HCFC2, MIR4754, MAP2, DCTN3,
LOC100128288, CCDC18, POLR1HASP, PRR7-AS1, EYA3, PLAA, FXR2, SOS2, NFYC, SMAD2, TCF19, CATSPERE, MRPS21, ASIC3, CHD3, FBXO32, MEIOB, ZBTB37, GCLM, ST3GAL3, LITATS1, LOC100652999, TLR1, DHRS4L2, PRIMPOL,
WDR25, DEPDC1, ZNF304, FBXL4, RUNX2, GNAI3, MORN2, AMY2B, ALCAM, RIOK3, STRADA, TMX3, SLC25A14, LOC100129781, RRAGC, SLC35D4, GBE1, ATF6, SNED1, FKBP15, PEX2, DCAF10, KIAA0753, SLC41A1, ATF7,
CGGBP1, AGO4, TMOD2, PARP10, CDKN2C, ATP7A, GOLPH3L, CYB561D1, ACYP2, ANKRD13C, WDR19, CCDC28A, LIN37, GLIDR, MYNN, MT1X, ATG2B, CTDNEP1, CALCOCO1, RO60, PLEKHA3, CSGALNACT2, RASSF5, KRABD2, C6orf89,
CEP85L, SEPSECS, SAMD15, JAK3, TIMMDC1, CRYBG3, TMEM39B, CEP104, EIF3CL, IPPK, CTSF, ARTN, OSTF1, NIPAL3, ELK3, RHBDD1, LRRC37A3, PHF20L1, BSDC1, RUBCN, SMIM29, KCTD13, CCDC102B, GMFG, INPP5K,
ZNF318, MRPL42P5, LAGE3P1, SECISBP2, KIAA1328, KIRREL3, ZC3H10, TOGARAM1, KIAA0825, MIR922, KDM4A, BBS9, MTX3, POT1, SLC39A6, NT5C1B, PIK3CA, MIR3605, ARK2N, ZDHHC21, RAD21-AS1, TMTC2, POLK, LINC00310, ETFDH,
RBM12B, DENND4A, EVI5L, LOC728323, ZNF397, NDEL1, ITGA10, M1AP, LOC100508329, GLI4, RFX7, ATG4C, RSPH3, ADHFE1, ISCA1, FBN1, MAP2K5, ADPRS, B9D2, LYSMD3, GABARAP, CCNDBP1, NEK1, CUL9, TMED8,
TCAF2, TEKT4P2, RTCA-AS1, DTL, CKAP2L, NBPF11, LOC100130157, SETD1B, TSHZ1, MLANA, STX8, CAMK2N2, CNTROB, TTBK2, UBE2W, SH3GLB1, COXFA4L2, HELB, RIBC1, ZFAT, SP110, RFK, SSH2, RBM26-AS1, ADPRM,
ZNF85, ZFYVE1, ZNF24, ASB3, C8orf44, SAMTOR, SLC35A5, PTGER4, DUT, BOLA2, THAP5, PHTF1, GIGYF2, SLC25A27, DPP8, MIR4741, FAM114A2, DIS3L2, CSNK1G1, SMG1P7, MFSD1, DERL2, GORAB, GPR75-ASB3, STING1,
TOR1A, DCAKD, MBD2, POLA2, LOC100131655, GNMT, KPNA6, LOC339666, CEPT1, PIK3C3, SLC71A1, CDCP2, BCL2A1, ZNF41, ZGLP1, THRAP3, TP53, PRKACA, TNFSF13, MSN, NCBP3, BROX, RXRB, LOC100507156, R3HDM2,
NFIB, NIPAL2, SENP8, EFL1, STX10, ZNF148, ZBTB11, PBX3, CAPS2, PPP1R18, SPATA1, PCGF5, ANKRD44, METTL3, BMERB1, ZNF699, MAP3K5, USP1, SMARCA2, DCLRE1B, LOC729737, PUM1, KIF24, ZBTB11-AS1, MIR4712,
GNG3, CHRNB1, DUSP10, PRDM15, LOC440300, THAP1, ZBED6, THAP7-AS1, RAB27A, MTURN, TAF1L, TMEM185A, TCEANC, PHC3, VPS13A, VIRMA, TCIRG1, TSPAN17, ITGB3BP, LOC100506804, DHRS4L1, FZD1, AGO2, FXN, TRAPPC1,
MSL3, INCA1, MEF2D, JAZF1, SPRYD3, MIR555, FBXO48, TRIM36, SENP3, MIR4742, ARMC9, DHRS4, TSGA13, DHX58, SAP30, BCLAF3, POLR3GL, POLR2J4, GARIN1A, CAPZA1, FHAD1, EXOC3, MKNK1-AS1, SRSF4, TMEM53,
ZBTB41, UBE2E3, LRRFIP1, GOLGA2P7, RFX3, SNX32, MIR1244-2, DNASE1L2, CDKN2D, LYSMD2, ADAM32, SNHG21, LOC642423, LCA5L, PIK3R3, WDPCP, OAZ2, DUSP28, HDAC4, BORCS6, DMXL2, RASA4B, ZNF436, SYF2, HPF1,
CD58, EOLA2-DT, SSBP2, HIVEP2, VMAC, ENTPD3-AS1, LRRC39, TRIM23, LOC100131564, LOC100506844, MBD1, GIT2, C7orf25, NSF, TSC22D3, MYO9B, ZFP69B, SPOCK1, RFX5, MAF1, CCDC171, ARHGAP27P1, QTMAN, ZNF584, ZNF596,
SP140L, FBXO8, LOC100130357, LNPEP, HEATR5B, PMAIP1, GJA9, RALGAPA1, CEP63, CCDC30, KATNBL1P6, FIBP, ODF2L, LONP2, PRKACB, ZNRF2P1, ZFTRAF1, SCIMP, FAM120C, KAT2B, TICAM2, NSUN4, ZNF81, ACYP1, MEX3B,
MIS12, ATOSA, PSMB8-AS1, ZCCHC2, SPAG7, CLIC2, RBMXL1, PDIK1L, MAPK11, ARNT2, GPS2, TAF13, SDCCAG8, MEGF9, MECR, PHF11, LGALS1, MROH7-TTC4, ANKRA2, SAMD9, KIAA0586, LOC100128361, SNX31, CDK13, CLCC1,
SLC25A53, ZNF812P, LOC100131691, TRPV4, BDNF-AS, SACS, SNORA16A, WRAP53, FPGT, PIGK, LOC644762, ETV2, TTF2, LOC730183, ZNF438, MORN1, SMKR1, ZNF586, RABL2B, STIMATE-MUSTN1, TANC2, TRAPPC8, GDAP2, PHF7, CYB5R5,
DPY19L1, ASPHD2, PMS2P4, ZNF644, S100A5, HYLS1, HSP90AB2P, INE2, TTC4, STARD7-AS1, QRICH2, MIR3610, DERL1, LYST, ABCB9, EML2-AS1, ZNF547, B3GALT4, RPRD2, WASF1, SRSF11, STAC2, CLOCK, JAK1, KLHL27,
ZNF483, ARHGAP33, IFNAR1, SF3A3, GANC, PLGRKT, WDR44, RABIF, PDCL3P4, ARMH4, ZNF543, UBA7, CENPP, AVEN, ODF2, BKGD, SARS1, TLR6, TAP1, HCST, MINAR1, NT5M, ZFP91-CNTF, TMEM86A, PCDH12,
FAM20B, CTSW, DDX59, THBS3, ZSCAN16-AS1, VPS13B, HIPK1, VEZF1, PRKAR1A, ZNF16, NBEA, IER3IP1, DOCK3, HK1, ITIH4, BTN3A3, XIAP, CKS2, ABLIM3, SOX15, SH2D3C, ZNF132, DDX60, POLA1, ZFP91,
SKIL, LMLN, FAM174A, PML, CLBA1, UTP11, MPHOSPH9, KLF7, TIMM21, TTC33, RNF144B, ZNF18, ODAD3, FBXO43, MYO5A, KDM4A-AS1, ISY1-RAB43, LOC100506544, WDR91, LOC730098, CAMK2A, TBC1D32, KATNBL1, MT2A, TRIM45,
HSPB6, TRIQK, WDTC1, ETFRF1, TCHP, ATRX, FAM120AOS, ELP2, VPS4B, LRRN4CL, SIX1, PDK2, SNORA5B, ANK1, LYSMD1, ATF2, NFIC, TPGS2, POLR2A, CCDC112, ARR3, ING3, TTLL7, TZMP1, SLC25A35,
PKNOX1, PLXNB3, GPR135, MIR4800, GPBP1L1, SNAPC1, CFAP119, HPS3, BICD2, INTS6L, WARS1, SGPP1, RIMOC1
